Disease: paramyotonia congenita of Von Eulenburg
Species: Danio rerio
Database: Alliance of Genome Resources disease annotations
Description: A neuromuscular disease characterized by onset in infancy or early childhood of bouts of myotonia and muscle weakness that are increased by cold exposure that has material basis in heterozygous mutation in the SCN4A gene on chromosome 17q23.3.
Identifier: DOID:0111538
Synonyms: Eulenburg disease; myotonia congenita intermittens; paralysis periodica paramyotonica; PARAMYOTONIA CONGENITA; PMC; Von Eulenburg paramyotonia congenita
Parent terms: is a autosomal dominant disease; is a myotonic disease
Evidence codes: IEA electronic annotation

Associated genes (2):
- scn4aa (sodium channel, voltage-gated, type IV, alpha, a): implicated via orthology, IEA based on SCN4A (Hsa)
- scn4ab (sodium channel, voltage-gated, type IV, alpha, b): implicated via orthology, IEA based on SCN4A (Hsa)
